transforming growth factor beta receptor signaling pathway
Rattus norvegicus, Gene Ontology annotations

The series of molecular signals initiated by an extracellular ligand binding to a transforming growth factor beta receptor on the surface of a target cell, and ending with the regulation of a downstream cellular process, e.g. transcription.

Identifier: GO:0007179
Synonyms: TGF-beta receptor signaling pathway; TGF-beta receptor signalling pathway; TGFbeta receptor signaling pathway; TGFbeta receptor signalling pathway; transforming growth factor beta receptor signalling pathway
Parent terms: is a transforming growth factor beta receptor superfamily signaling pathway; part of cellular response to transforming growth factor beta stimulus
Child terms with annotated genes: transforming growth factor beta receptor complex assembly (3)
Aspect: biological process
Evidence codes: IBA biological aspect of ancestor; IDA direct assay; IEA electronic annotation; IEP expression pattern; IMP mutant phenotype; ISO sequence orthology; ISS sequence or structural similarity; NAS non-traceable author statement; TAS traceable author statement

Genes annotated directly (28):
- Acvrl1 (activin A receptor like type 1): acts upstream of or within, ISO | involved in, IBA; ISO
- Hpgd (15-hydroxyprostaglandin dehydrogenase): involved in, ISS; IEA; ISO
- Zyx (zyxin): involved in, IBA; IEA; ISO
- Tgfb3 (transforming growth factor, beta 3): acts upstream of or within, ISO | involved in, ISS; IBA; ISO
- Smad1 (SMAD family member 1): involved in, IBA; ISO
- Tgfbr1 (transforming growth factor, beta receptor 1): acts upstream of or within, ISO | involved in, IMP PMID:17505012; IMP PMID:18684975; IMP PMID:8272871; ISS; 3 more
- Smad7 (SMAD family member 7): acts upstream of or within, ISO | involved in, ISO
- Creb1 (cAMP responsive element binding protein 1): involved in, IMP PMID:16891311
- Ltbp4 (latent transforming growth factor beta binding protein 4): acts upstream of or within, ISO | involved in, IEA
- Ltbp2 (latent transforming growth factor beta binding protein 2): involved in, NAS PMID:10028916
- Bambi (BMP and activin membrane-bound inhibitor): involved in, IEP PMID:12933693
- Pxn (paxillin): involved in, IBA; ISO
- Smad3 (SMAD family member 3): acts upstream of or within, ISO | involved in, IMP PMID:16371439; IMP PMID:16891311; IMP PMID:22073128; IBA; 2 more
- Tgfbr3 (transforming growth factor beta receptor 3): involved in, TAS PMID:1657407; IBA; IEA; ISO
- Tgfb1 (transforming growth factor, beta 1): acts upstream of or within, ISO | involved in, IEP PMID:33360052; ISS; IBA; IEA; 1 more
- Parp1 (poly (ADP-ribose) polymerase 1): involved in, IMP PMID:22073128
- Smad4 (SMAD family member 4): acts upstream of or within, ISO | involved in, IBA; IEA; ISO
- Ltbp3 (latent transforming growth factor beta binding protein 3): acts upstream of or within, ISO | involved in, IBA; IEA; ISO
- Tgfb2 (transforming growth factor, beta 2): involved in, ISS; IBA; ISO
- Zfyve9 (zinc finger FYVE-type containing 9): involved in, IBA; IEA; ISO
- Bmp8b (bone morphogenetic protein 8b): involved in, IEA
- Ccl2 (C-C motif chemokine ligand 2): involved in, IMP PMID:14505427
- Acvr1 (activin A receptor type 1): acts upstream of or within, ISO | involved in, IMP PMID:12968668; IBA; IEA; ISO
- Amhr2 (anti-Mullerian hormone receptor type 2): acts upstream of or within, IDA PMID:11376112
- Tgfbr2 (transforming growth factor, beta receptor 2): acts upstream of or within, ISO | involved in, TAS PMID:12183510; IMP PMID:18684975; IEA; ISO
- Smad2 (SMAD family member 2): acts upstream of or within, ISO | involved in, IMP PMID:22073128; ISS; IBA; ISO
- Foxh1 (forkhead box H1): involved in, IBA; IEA; ISO
- Rgcc (regulator of cell cycle): involved in, IBA; ISO

Genes annotated directly: acts upstream of or within, ISO (20):
Skil, Tab1, Tp53, Fut8, Hipk2, Ndp, Mir143, Nodal, Dusp22, Mir145, Map3k1, Pml, Tnrc6c, Selenon, Itgb6, Atf3, Map3k7, Lrp1, Ero1a, Itgb8

Genes annotated directly: involved in, ISO (23):
Adam9, Appl1, Arrb2, Ccn3, Cdkn2b, Cited1, Col1a2, Col3a1, Eng, Gcnt2, Jun, Lgals5, Lrrc32, Mir183, Mir212, Mir26a1, Mir30a, Nlk, Ptk2, Ptprk, Sirt1, Src, Usp15

Genes annotated directly: acts upstream of or within, ISO | involved in, IBA (4):
Wfikkn2 Smad5 Mstn Cited2

Genes annotated directly: involved in, IEA; ISO (13):
- Appl2 (adaptor protein, phosphotyrosine interacting with PH domain and leucine zipper 2)
- Bmpr1a (bone morphogenetic protein receptor type 1A)
- Cdh5 (cadherin 5)
- Cldn5 (claudin 5)
- Dab2 (DAB adaptor protein 2)
- Fermt2 (FERM domain containing kindlin 2)
- Fos (Fos proto-oncogene, AP-1 transcription factor subunit)
- Fshb (follicle stimulating hormone subunit beta)
- Itgb5 (integrin subunit beta 5)
- Spi1 (Spi-1 proto-oncogene)
- Stat3 (signal transducer and activator of transcription 3)
- Usp9x (ubiquitin specific peptidase 9, X-linked)
- Zmiz1 (zinc finger, MIZ-type containing 1)

Genes annotated directly: involved in, IBA (5):
Gdf11 Rgccl1 Smad9 Tgfbr3l Wfikkn1

Shown not to apply (5):
- Pias2 (protein inhibitor of activated STAT, 2): involved in, ISO
- Itgb1 (integrin subunit beta 1): involved in, ISO
- Eng : involved in, ISO
- Apoa1 (apolipoprotein A1): involved in, ISO
- Zmiz2 (zinc finger, MIZ-type containing 2): involved in, ISO

Further genes annotated to more specific terms (2):
- Acvr1c (activin A receptor type 1C)
- Eid2 (EP300 interacting inhibitor of differentiation 2)
